Module: M12.15 Cell cycle
Species: Homo sapiens
Database: BloodGen3 blood transcription modules
Module aggregate: A27
Method: co-expression across 16 blood transcriptome conditions

Genes (17):
- ABCB9 (ATP binding cassette subfamily B member 9)
- CCNB2 (cyclin B2)
- CD38 (CD38 molecule)
- CDC20 (cell division cycle 20)
- CDCA5 (cell division cycle associated 5)
- IGLL3P (immunoglobulin lambda like polypeptide 3, pseudogene)
- JCHAIN (joining chain of multimeric IgA and IgM)
- LOC649923
- LOC652775
- MZB1 (marginal zone B and B1 cell specific protein)
- PCLAF (PCNA clamp associated factor)
- TNFRSF17 (TNF receptor superfamily member 17)
- TOP2A (DNA topoisomerase II alpha)
- TXNDC5 (thioredoxin domain containing 5)
- TYMS (thymidylate synthetase)
- UBE2C (ubiquitin conjugating enzyme E2 C)
- UHRF1 (ubiquitin like with PHD and ring finger domains 1)
